# tyrosinase activity

Organism: Xenopus laevis
Source: Gene Ontology annotations
Aspect: molecular function
Evidence codes: IEA electronic annotation

Catalysis of the reaction: L-tyrosine + O2 = L-DOPAquinone + H2O. This reaction can use both monophenols (such as tyrosine) and catechols (o-diphenols) as substrates.

Genes annotated directly (1):
- tyr.S (tyrosinase S homeolog): enables, IEA

Identifier: GO:0004503
Synonyms: L-tyrosine monooxygenase activity; monophenol monooxygenase activity; monophenol oxygenase
Parent terms: is a oxidoreductase activity, acting on paired donors, with incorporation or reduction of molecular oxygen, another compound as one donor, and incorporation of one atom of oxygen
